Organism: Homo sapiens
Source: DGIdb

Targets (8):
- FCGR3B (Fc gamma receptor IIIb): NCI
- CD9 (CD9 molecule): NCI
- SLC2A4 (solute carrier family 2 member 4): NCI
- FCGR3A (Fc gamma receptor IIIa): NCI
- MYC (MYC proto-oncogene, bHLH transcription factor): NCI
- PLAU (plasminogen activator, urokinase): NCI
- HCK (HCK proto-oncogene, Src family tyrosine kinase): NCI
- NR4A1 (nuclear receptor subfamily 4 group A member 1): NCI

Compound: LIF
